Organism: Gallus gallus
Source: Gene Ontology annotations
Aspect: biological process
Evidence codes: IBA biological aspect of ancestor; IEA electronic annotation

Genes annotated directly (1):
- LRPAP1 (LDL receptor related protein associated protein 1): involved in, IBA; IEA

Genes annotated directly: involved in, IEA (6):
ANKRD13A, ANKRD13B, ANKRD13D, PCSK9, SDCBP, WDR54

Further genes annotated to more specific terms (1):
OSGIN1

GO term: negative regulation of receptor internalization
Any process that stops, prevents, or reduces the frequency, rate or extent of receptor internalization.
Identifier: GO:0002091
Synonyms: down regulation of receptor internalization; down-regulation of receptor internalization; downregulation of receptor internalization
Parent terms: is a regulation of receptor internalization; is a negative regulation of receptor-mediated endocytosis
Regulates: negatively regulates receptor internalization
Child terms with annotated genes: negative regulation of G protein-coupled receptor internalization (1)
